Disease: nephrolithiasis
Species: Rattus norvegicus
Database: Rat Genome Database disease ontology annotations
Description: A kidney disease characterized by the formation of stoney concentrations in the kidneys.
Identifier: DOID:585
Synonyms: calcium oxalate urolithiasis; calculus of kidney and ureter; stone - kidney/ureter; UAN
Parent terms: is a urolithiasis; is a kidney disease
Child terms with annotated genes: Dent disease (3); calcium oxalate nephrolithiasis (38); uric acid nephrolithiasis (2); AZOOSPERMIA, OBSTRUCTIVE, WITH NEPHROLITHIASIS (1)
Evidence codes: IEP expression pattern; ISO sequence orthology

Genes annotated directly (26):
- Abcc6 (ATP binding cassette subfamily C member 6): ISO from ClinVar PMID:10835642
- Agxt (alanine--glyoxylate aminotransferase): ISO from ClinVar PMID:10541294
- Ahsg (alpha-2-HS-glycoprotein): ISO from ClinVar PMID:24886237
- Atp8a2 (ATPase phospholipid transporting 8A2): ISO from ClinVar PMID:25741868
- Casr (calcium-sensing receptor): ISO PMID:20067903
- Cd44 (CD44 molecule): ISO from ClinVar PMID:24886237
- Clcn5 (Cl-/H+ antiporter 5): ISO from ClinVar PMID:25741868
- Cntn1 (contactin 1): ISO from ClinVar PMID:28492532
- Cyfip2 (cytoplasmic FMR1 interacting protein 2): ISO from ClinVar PMID:21107423
- Cyp24a1 (cytochrome P450, family 24, subfamily a, polypeptide 1): ISO from CTD PMID:22337913
- Fa2h (fatty acid 2-hydroxylase): ISO from ClinVar PMID:25741868
- Glmn (glomulin, FKBP associated protein): ISO from ClinVar PMID:25741868
- Gsr (glutathione-disulfide reductase): IEP PMID:16670437
- Hao1 (hydroxyacid oxidase 1): ISO from ClinVar PMID:24886237
- Idua (alpha-L-iduronidase): ISO from ClinVar PMID:25741868
- Pkd1 (polycystin 1, transient receptor potential channel interacting): ISO from ClinVar PMID:11967008
- Ptch1 (patched 1): ISO from ClinVar PMID:25741868
- Rgs14 (regulator of G-protein signaling 14): ISO PMID:22396660
- Slc26a1 (solute carrier family 26 member 1): ISO from ClinVar PMID:25741868
- Slc34a1 (solute carrier family 34 member 1): ISO from ClinVar PMID:16199547; ISO PMID:22396660 | onset, ISO PMID:18337544
- Slc34a3 (solute carrier family 34 member 3): ISO from ClinVar
- Slc3a1 (solute carrier family 3 member 1): ISO from ClinVar
- Tgfb1 (transforming growth factor, beta 1): treatment, IEP PMID:24712822
- Trpv5 (transient receptor potential cation channel, subfamily V, member 5): ISO from ClinVar
- Xdh (xanthine dehydrogenase): ISO from ClinVar PMID:25741868
- Zc4h2 (zinc finger C4H2-type containing): ISO from ClinVar PMID:25741868

Further genes annotated to more specific terms (34):
Trpm7, Fn1, Pth, Tlr4, Slc25a25, Slc5a2, Pomc, Bglap, Kcnj1, Ca2, Il1rn, Cat, Gstp1, Aire, Ifng, Ambp, Cldn14, Adamts2, F2, Cldn2, Ocrl, Oxgr1, Sod1, Nherf1, Hoga1,
Ephb4, Tlr2, Col2a1, Col4a4, Atrx, Mgp, Mpo, Spp1, Inpp5b
